# OPRM1

Organism: Homo sapiens
Source: Enrichr library BioPlex 2017
Set type: proteins that physically interact with the named protein or belong to its complex
Resource: http://bioplex.hms.harvard.edu/

Genes (54):
- ABHD17B (abhydrolase domain containing 17B, depalmitoylase)
- ADCK1 (aarF domain containing kinase 1)
- ATM (ATM serine/threonine kinase)
- ATR (ATR checkpoint kinase)
- BRAT1 (BRCA1 associated ATM activator 1)
- CHPT1 (choline phosphotransferase 1)
- COG1 (component of oligomeric golgi complex 1)
- COG2 (component of oligomeric golgi complex 2)
- COG3 (component of oligomeric golgi complex 3)
- COG4 (component of oligomeric golgi complex 4)
- COG7 (component of oligomeric golgi complex 7)
- COG8 (component of oligomeric golgi complex 8)
- DEGS1 (delta 4-desaturase, sphingolipid 1)
- DNAAF5 (dynein axonemal assembly factor 5)
- DYM (dymeclin)
- ECPAS (Ecm29 proteasome adaptor and scaffold)
- EXOC5 (exocyst complex component 5)
- FANCA (FA complementation group A)
- FASTKD1 (FASTK mitochondrial RNA regulator 1)
- FIRRM (FIGNL1 interacting regulator of recombination and mitosis)
- GCN1 (GCN1 activator of EIF2AK4)
- GEMIN4 (gem nuclear organelle associated protein 4)
- HTT (huntingtin)
- INTS1 (integrator complex subunit 1)
- IPO11 (importin 11)
- IPO13 (importin 13)
- LMBRD2 (LMBR1 domain containing 2)
- LPCAT3 (lysophosphatidylcholine acyltransferase 3)
- MMS22L (MMS22 like, DNA repair protein)
- MON2 (MON2 regulator of endosome-to-Golgi trafficking)
- MT-CO1 (mitochondrially encoded cytochrome c oxidase I)
- MTFP1 (mitochondrial fission process 1)
- MZT2B (mitotic spindle organizing protein 2B)
- NDUFB3 (NADH:ubiquinone oxidoreductase subunit B3)
- NOM1 (nucleolar protein with MIF4G domain 1)
- PI4KA (phosphatidylinositol 4-kinase alpha)
- RINT1 (RAD50 interactor 1)
- SLC25A46 (solute carrier family 25 member 46)
- SLC5A3 (solute carrier family 5 member 3)
- STAG2 (STAG2 cohesin complex component)
- SYNGR2 (synaptogyrin 2)
- THADA (THADA armadillo repeat containing)
- TNPO3 (transportin 3)
- TTI2 (TELO2 interacting protein 2)
- TUBGCP2 (tubulin gamma complex component 2)
- TUBGCP3 (tubulin gamma complex component 3)
- TUBGCP4 (tubulin gamma complex component 4)
- URB2 (URB2 ribosome biogenesis homolog)
- XPO4 (exportin 4)
- XPO6 (exportin 6)
- XPO7 (exportin 7)
- ZFYVE26 (zinc finger FYVE-type containing 26)
- ZW10 (zw10 kinetochore protein)
- ZWILCH (zwilch kinetochore protein)
